Gene set: PMC8967385-elife-76822-fig2-data1.xlsx-Sheet1-Figure2-source Data 1 Raw Heatmap Showing The Fraction Of SVA A Copies Which Overlap KRAB-ZFP Peaks ZKSCAN7
Species: Homo sapiens
Database: Enrichr library Rummagene transcription factors
Study: PMC8967385
Set type: gene sets mined from supplementary tables of open-access papers
Resource: https://rummagene.com/

Genes (107):
- ZNF496 (zinc finger protein 496)
- ZNF708 (zinc finger protein 708)
- ZNF263 (zinc finger protein 263)
- ZNF398 (zinc finger protein 398)
- ZNF728 (zinc finger protein 728)
- ZNF780A (zinc finger protein 780A)
- ZNF585B (zinc finger protein 585B)
- ZNF846 (zinc finger protein 846)
- ZNF324B (zinc finger protein 324B)
- ZNF282 (zinc finger protein 282)
- ZNF251 (zinc finger protein 251)
- ZNF202 (zinc finger protein 202)
- ZNF562 (zinc finger protein 562)
- ZNF431 (zinc finger protein 431)
- ZNF169 (zinc finger protein 169)
- ZKSCAN5 (zinc finger with KRAB and SCAN domains 5)
- ZNF267 (zinc finger protein 267)
- ZNF287 (zinc finger protein 287)
- ZNF786 (zinc finger protein 786)
- ZNF777 (zinc finger protein 777)
- ZNF483 (zinc finger protein 483)
- ZNF506 (zinc finger protein 506)
- ZNF12 (zinc finger protein 12)
- ZKSCAN2 (zinc finger with KRAB and SCAN domains 2)
- ZNF836 (zinc finger protein 836)
- ZNF667 (zinc finger protein 667)
- ZFP1 (ZFP1 zinc finger protein)
- ZFP57 (ZFP57 zinc finger protein)
- ZNF354A (zinc finger protein 354A)
- ZNF383 (zinc finger protein 383)
- ZNF490 (zinc finger protein 490)
- ZNF790 (zinc finger protein 790)
- RBAK (RB associated KRAB zinc finger)
- ZNF235 (zinc finger protein 235)
- ZNF18 (zinc finger protein 18)
- ZNF248 (zinc finger protein 248)
- ZNF7 (zinc finger protein 7)
- ZNF764 (zinc finger protein 764)
- ZNF726 (zinc finger protein 726)
- ZFP28 (ZFP28 zinc finger protein)
- ZNF124 (zinc finger protein 124)
- ZNF707 (zinc finger protein 707)
- ZNF595 (zinc finger protein 595)
- ZNF454 (zinc finger protein 454)
- PRDM7 (PR/SET domain 7)
- ZNF213 (zinc finger protein 213)
- ZNF670 (zinc finger protein 670)
- ZNF418 (zinc finger protein 418)
- ZNF45 (zinc finger protein 45)
- ZNF878 (zinc finger protein 878)
- ZNF2 (zinc finger protein 2)
- ZNF25 (zinc finger protein 25)
- ZNF722 (zinc finger protein 722)
- ZNF679 (zinc finger protein 679)
- ZNF716 (zinc finger protein 716)
- ZNF718 (zinc finger protein 718)
- ZNF382 (zinc finger protein 382)
- ZNF8 (zinc finger protein 8)
- ZNF605 (zinc finger protein 605)
- ZNF880 (zinc finger protein 880)
- ZNF189 (zinc finger protein 189)
- ZNF136 (zinc finger protein 136)
- ZNF117 (zinc finger protein 117)
- ZNF317 (zinc finger protein 317)
- ZNF582 (zinc finger protein 582)
- ZNF446 (zinc finger protein 446)
- ZNF641 (zinc finger protein 641)
- ZNF212 (zinc finger protein 212)
- ZNF184 (zinc finger protein 184)
- ZNF566 (zinc finger protein 566)
- ZNF266 (zinc finger protein 266)
- ZKSCAN3 (zinc finger with KRAB and SCAN domains 3)
- ZNF732 (zinc finger protein 732)
- ZFP14 (ZFP14 zinc finger protein)
- ZNF735 (zinc finger protein 735)
- ZNF445 (zinc finger protein 445)
- ZNF879 (zinc finger protein 879)
- ZIK1 (zinc finger protein interacting with K protein 1)
- ZKSCAN4 (zinc finger with KRAB and SCAN domains 4)
- ZNF558 (zinc finger protein 558)
- ZKSCAN8 (zinc finger with KRAB and SCAN domains 8)
- ZNF274 (zinc finger protein 274)
- ZNF426 (zinc finger protein 426)
- ZNF180 (zinc finger protein 180)
- ZNF90 (zinc finger protein 90)
- PRDM9 (PR/SET domain 9)
- ZNF333 (zinc finger protein 333)
- ZNF182 (zinc finger protein 182)
- ZNF561 (zinc finger protein 561)
- ZNF607 (zinc finger protein 607)
- ZNF354B (zinc finger protein 354B)
- ZNF841 (zinc finger protein 841)
- ZNF486 (zinc finger protein 486)
- ZNF852 (zinc finger protein 852)
- ZNF334 (zinc finger protein 334)
- ZNF324 (zinc finger protein 324)
- ZNF746 (zinc finger protein 746)
- ZNF585A (zinc finger protein 585A)
- ZNF729 (zinc finger protein 729)
- ZFP69 (ZFP69 zinc finger protein)
- ZFP90 (ZFP90 zinc finger protein)
- ZNF791 (zinc finger protein 791)
- ZNF557 (zinc finger protein 557)
- ZNF205 (zinc finger protein 205)
- ZNF597 (zinc finger protein 597)
- ZKSCAN7 (zinc finger with KRAB and SCAN domains 7)
- ZNF3 (zinc finger protein 3)
